PFOCR Pathway Figure Associations 2024
Organism: Homo sapiens
Source: Harmonizome
Sets of genes/proteins extracted from pathway figures in research publications using optical character recognition, updated for 2024

ATF4, ATF6, XBP1 (PMC3181038__F1; Signaling the unfolded protein response: Three proximal sensors IRE1, PERK, and ATF6 regulate the UPR through their respective signaling cascades (Pathway Figure Optical Character Recognition, ))
AMPH, BDNF, RAF1 (PMC3143721__F5; Putative crosstalk between D1and TrkB receptors in striatal direct pathway neurons controlling PPD mRNA expression (Pathway Figure Optical Character Recognition, ))
KEAP1, MAF, SQSTM1 (PMC3180573__F1; Targeting the Nrf2-Keap1 antioxidant defence pathway for neurovascular protection in stroke (Pathway Figure Optical Character Recognition, ))
APC, CTNNB1, SMAD3, SMAD4, TCF4 (PMC2818736__F1; Colorectal cancer (CRC) stem cell model (Pathway Figure Optical Character Recognition, ))
BDNF, CDK5, HSF1 (PMC3152742__F3; Proposed lithium's neuroprotective effects against cerebral ischemia (Pathway Figure Optical Character Recognition, ))
PEMT, PSD, TG (PMC2785637__F1; Schematic overview of hepatic lipid biosynthetic pathways (Pathway Figure Optical Character Recognition, ))
CCL2, CXCL1, SOCS3, STAT3 (PMC2782488__F3; Cytokine signaling modules in inflammatory responses (Pathway Figure Optical Character Recognition, ))
HDAC2, POLI, PRC1, SOX2 (PMC3005418__F8; Rapid activation of the bivalent gene Sox21 requires displacement of multiple layers of gene-silencing machinery (Pathway Figure Optical Character Recognition, ))
CD28, CD80, CD86, GRB2, LAT, LCK (PMC2820725__F4; Redox signaling responses in DCs and T cells during T cell activation (Pathway Figure Optical Character Recognition, ))
GC, GCGR, SGK1, SGK2, SGK3 (PMC3192861__F10; A schematic model of GC-mediated acute activation of NHE3 via SGK3 (Pathway Figure Optical Character Recognition, ))
CDH1, CRK, CSK, ERBB2, SRC (PMC3189826__F1; p130Cas and p140Cap signalling involved in migration and invasion (Pathway Figure Optical Character Recognition, ))
ADSL, ATIC, GMPS (PMC3122316__F1; F igure 1.– (Pathway Figure Optical Character Recognition, ))
AGRP, MC4R, NPY, POMC, PRCP (PMC2719943__F1; Reduced levels of neurotransmitter-degrading enzyme PRCP promote obesity (Pathway Figure Optical Character Recognition, ))
EGF, LOX, TES (PMC2727126__F1; Noteworthy, the inhibition of this pathway through COX-inhibitors leads to induction of apoptosis and tumor growth reduction (Figure ) (Pathway Figure Optical Character Recognition, ))
CCR3, IL5RA, JAK2 (PMC2917731__F1; Intracellular signaling of FIP1L1/PDGFRA+ (F/P) cells (Pathway Figure Optical Character Recognition, ))
MAX (PMC1560097__F3; Light-cycle of rhodopsin (Pathway Figure Optical Character Recognition, ))
ARG2, CCL1, CD163, MMP15, MPL, TNF (PMC3032697__F15; Time course changes in cytokine network pathways of lungs from 9 V/null mice (Pathway Figure Optical Character Recognition, ))
APC, F11, PLG, TF (PMC2785525__F1; The Anticoagulant APC Pathway (Pathway Figure Optical Character Recognition, ))
CD14, CDC42, CTNNB1, LBP, PBK, RHO (PMC3121779__F15; Protective effects of OxPLs against acute lung injury and endothelial barrier dysfunction (Pathway Figure Optical Character Recognition, ))
C2, F2, F3 (PMC2727867__F1; Representation of some zinc-induced apoptotic pathways (Pathway Figure Optical Character Recognition, ))
APOH, ELANE (PMC3165467__F6; Results of Ingenuity pathway analysis (Pathway Figure Optical Character Recognition, ))
FBXW7, PML, PTEN, RHEB (PMC2743144__F1; mTORC1 signaling governs hematopoietic stem cell quiescence (Pathway Figure Optical Character Recognition, ))
CIB2, RAD50, RAD51, RAD52 (PMC309687__F10; Postsenescence survival in telomerase-deficient (tlc1Δ) budding yeast cells is controlled by three distinct Rad52-based homologous recombination pathways (Pathway Figure Optical Character Recognition, ))
EIF4E, MTOR, PTEN, RHEB, TSC1, TSC2 (PMC2858431__F1; Developing Antiepileptogenic Drugs for Acquired Epilepsy: Targeting the Mammalian Target of Rapamycin (mTOR) Pathway (Pathway Figure Optical Character Recognition, ))
CERS5, CES1, FFAR1, GCLC, SPTLC3 (PMC3115901__F4; The core biochemical network of the ceramide/sphingosine-1-phosphate rheostat (Pathway Figure Optical Character Recognition, ))
KIF3A, NGF, RILP (PMC3187864__F6; Axon viability depends on coordinated endocytic trafficking and signaling (Pathway Figure Optical Character Recognition, ))
CD2, PC, TF (PMC3001555__F1; Representation of the transduction pathway involved in Cd signaling (Pathway Figure Optical Character Recognition, ))
BID, CAT, FADD, MYD88, TLR4 (PMC2731131__F10; Schematic summary of LPS-triggered programmed cell death in human endothelial cells (Pathway Figure Optical Character Recognition, ))
LTB, RELB, TRADD, TRAF2, XIAP (PMC3032584__F1; NF-kappaB, a mediator for lung carcinogenesis and a target for lung cancer prevention and therapy (Pathway Figure Optical Character Recognition, ))
EGF, SRC, VIP (PMC3055758__F8; Mechanism of cAMP inhibition of MAPK activity (Pathway Figure Optical Character Recognition, ))
